GO0045576 mast cell activation
Mus musculus, miEAA, miRWalk GO mature

microRNAs (4):
mmu-let-7e, mmu-let-7e-5p, mmu-miR-181b-5p, mmu-miR-425-5p
